Organism: Homo sapiens
Source: Human Phenotype Ontology gene annotations

Genes with this phenotype in their diseases (4):
- PLD4 (phospholipase D family member 4): Systemic Lupus Erythematosus 18 (OMIM:621369, 1/1)
- TRAF3 (TNF receptor associated factor 3): immunodeficiency 132B (OMIM:621096, 1/9)
- DEF6 (DEF6 guanine nucleotide exchange factor): immunodeficiency 87 and autoimmunity (OMIM:619573, 1/3)
- PRKCD (protein kinase C delta): autoimmune lymphoproliferative syndrome, type III caused by mutation in PRKCD (OMIM:615559, 1/1)

Genes in whose patients this phenotype was looked for and not seen (1):
- CTSA (cathepsin A): brain small vessel disease 6 with leukoencephalopathy (OMIM:621394, 0/1)

Phenotype: Anticardiolipin IgG antibody positivity
The presence of circulating IgG autoantibodies to cardiolipin.
Identifier: HP:0020136
Parent terms: is a Antiphospholipid antibody positivity
